Rho protein signal transduction (GO:0007266)
Caenorhabditis elegans, WormEnrichr library GO Biological Process GeneRIF Predicted zscore

Set type: genes predicted for the term from their co-expression with genes already linked to it

Genes (200):
acy-3, aex-3, afd-1, ajm-1, alg-1, apa-2, atgp-1, attf-4, B0198.3, bam-2, blmp-1, bug-1, C11E4.6, C34F6.10, camt-1, cbp-1, ccb-1, cdh-1, cdh-9, cfi-1, che-3, cla-1, cpna-5, crb-1, cst-2,
ctbp-1, daf-19, daf-3, daf-5, ddr-1, ddr-2, deb-1, dep-1, dgk-1, dip-2, dlg-1, dnbp-1, dyc-1, dyn-1, dys-1, egl-10, egl-19, egl-2, egl-30, egl-44, egl-8, ephx-1, exc-5, exc-7, F07C6.4,
F10G8.8, F25F8.1, F26F12.3, F28C1.3, F28E10.1, F32B5.7, F33G12.6, F43B10.1, F46H5.4, F54C8.6, fln-2, fmi-1, fmil-1, frm-3, frm-5.1, frm-7, gbb-1, gck-4, gei-8, gfrl-1, gid-2, gogo-1, gpb-1, grdn-1, H11E01.3,
hda-4, hif-1, hlb-1, hlh-30, inx-1, jac-1, jip-1, jmjd-3.1, jnk-1, jph-1, K05F1.6, K09F5.6, kin-2, klc-2, klp-4, kpc-1, lad-2, ldb-1, let-526, lev-10, lin-14, lin-17, lin-2, lin-59, lrch-1,
lrk-1, lrp-2, lst-6, madd-2, magi-1, max-1, mca-3, mig-10, mig-38, mig-39, mig-6, miz-1, mpz-1, mrp-1, myrf-2, ncam-1, nlr-1, nrx-1, olrn-1, pac-1, par-1, pitp-1, plc-1, plx-1, plx-2,
pry-1, ptp-1, ptp-3, qui-1, R04E5.8, rbc-1, rga-9, rgs-6, rig-1, rig-3, rpm-1, rpy-1, sad-1, sax-3, scd-1, set-16, set-19, shn-1, slo-1, sma-9, spc-1, sup-37, syd-1, syd-2, syg-1,
syg-2, T23F2.2, T28D6.4, tag-278, tax-6, ten-1, tln-1, toca-1, toe-4, tol-1, tpa-1, tub-2, twk-2, unc-10, unc-103, unc-13, unc-14, unc-16, unc-18, unc-2, unc-33, unc-34, unc-36, unc-41, unc-44,
unc-51, unc-53, unc-68, unc-70, unc-73, unc-79, unc-80, unc-82, unc-83, unc-9, vab-10, W03G11.4, W06H8.6, wdfy-3, wdr-62, Y39G10AR.11, Y43F8C.3, Y54G2A.26, Y64G10A.7, Y75B8A.6, zag-1, zfh-2, zfp-1, ZK287.1, zoo-1
